Gene set: frequency body bend reduced WBPhenotype:0001482
Species: Caenorhabditis elegans
Database: WormEnrichr library Phenotypes WormBase 2018
Set type: genes associated with a phenotype

Genes (48):
hcf-1, npr-9, elp-1, egl-10, asic-1, flr-1, unc-30, npr-3, trpa-2, M03B6.4, egl-33, T09B4.2, ppt-1, cst-1, cst-2, npr-25, dhhc-9, mod-5, pcdr-1, flp-1, par-4, hsp-6, dop-1, gpa-6, nlp-3,
egl-24, egg-5, unc-64, unc-98, tbh-1, hlb-1, unc-8, srp-8, unc-63, npr-13, ins-28, chn-1, gar-1, calu-1, pdfr-1, unc-4, aak-2, egl-13, npr-10, acr-7, T14B1.1, gly-2, ubql-1
